# voltage-gated calcium channel complex

Organism: Caenorhabditis elegans
Source: Gene Ontology annotations
Aspect: cellular component
Evidence codes: IBA biological aspect of ancestor; IDA direct assay; IEA electronic annotation; IMP mutant phenotype

A protein complex that forms a transmembrane channel through which calcium ions may pass in response to changes in membrane potential.

Genes annotated directly (3):
- orai-1 (Protein orai): part of, IMP PMID:17376526
- tag-180 (VWFA domain-containing protein): part of, IBA
- unc-36 (Voltage-dependent calcium channel unc-36): part of, IDA PMID:16838374; IBA

Genes annotated directly: part of, IEA; IBA (4):
ccb-1, ccb-2, egl-19, unc-2

Identifier: GO:0005891
Synonyms: voltage gated calcium channel complex; voltage-dependent calcium channel complex; voltage-sensitive calcium channel complex
Parent terms: is a calcium channel complex; is a plasma membrane protein complex
